# HUCCT1

Organism: Homo sapiens
Source: Harmonizome dataset CCLE Cell Line Gene CNV Profiles
Set type: cell line
Association: gene-cell line associations by copy number variation of gene across cell lines
Measurement: copy number variation by microarray

A immortal human cell line cell that has the characteristics: Human bile duct carcinoma. This cell line produces carbohydrate antigen 19/9 in serum-free medium. TKG0389(Deposited from Tohoku Univ.). (Cell Line Ontology, CLO_0050009)

High copy number (40):
LOC728323, AGBL4, BLTP3A, GPR39, HEBP1, PLCB1, ACAD10, RBFOX1, USP25, CPLX1, EIF2D, SLC4A4, GLOD4, CRYZ, STK10, CCNY, MAST4, TM9SF2, SPANXA2-OT1, ALPP, RPTOR, SLC35E2A, CDK11A, CDK11B, FAM74A1,
SPATA31A1, ATF6, LOC283194, SHLD2, ARHGAP11B, MIR548AI, SNX29P2, LINGO2, FBXW8, TAS2R46, CFHR4, THOC3, RABGAP1L, APBA1, DLGAP4

Low copy number (31):
- RNF43 (ring finger protein 43)
- HSF5 (heat shock transcription factor 5)
- MGAM (maltase-glucoamylase)
- CYP2A6 (cytochrome P450 family 2 subfamily A member 6)
- SIGLEC5 (sialic acid binding Ig like lectin 5)
- EYA2 (EYA transcriptional coactivator and phosphatase 2)
- IL18R1 (interleukin 18 receptor 1)
- IL18RAP (interleukin 18 receptor accessory protein)
- IL33R (interleukin 33 receptor)
- MIR4772 (microRNA 4772)
- RPL31 (ribosomal protein L31)
- CNOT11 (CCR4-NOT transcription complex subunit 11)
- SNORD89 (small nucleolar RNA, C/D box 89)
- RNF149 (ring finger protein 149)
- MIR5696 (microRNA 5696)
- TBC1D8 (TBC1 domain family member 8)
- LINC00273 (long independently transcribed non-coding RNA 273)
- IL1R2 (interleukin 1 receptor type 2)
- RFX8 (regulatory factor X8)
- CNTNAP2 (contactin associated protein 2)
- IL36R (interleukin 36 receptor)
- IL1R1 (interleukin 1 receptor type 1)
- WDSUB1 (WD repeat, sterile alpha motif and U-box domain containing 1)
- MAP4K4 (mitogen-activated protein kinase kinase kinase kinase 4)
- SLC9A4 (solute carrier family 9 member A4)
- NALCN (sodium leak channel, non-selective)
- CD302 (CD302 molecule)
- NPAS2 (neuronal PAS domain protein 2)
- MARCHF7 (membrane associated ring-CH-type finger 7)
- DMBT1 (deleted in malignant brain tumors 1)
- IMMP2L (inner mitochondrial membrane peptidase subunit 2)
